dorsal aorta morphogenesis (GO:0035912)
Rattus norvegicus, miEAA, GO Annotations indirect mature

microRNAs (2):
- rno-miR-133a-5p
- rno-miR-208a-3p
